Organism: Canis lupus familiaris
Source: miRDB v6.0
Method: targets predicted by MirTarget, scored from 50 to 100; a score above 80 is most likely real

Predicted targets, score 80 to 90 (64):
PALD1, RDH13, SEC16B, IGF1R, ZNF35, CPEB1, RIMOC1, CEMIP2, C25H8orf58, POLL, E2F6, FAXC, SPPL2B, BIN3, KLHDC8B, YOD1, PHACTR3, TGFBR3, MARCHF9, IGF2BP2, RAB11FIP4, KLK10, SEMA4F, RPUSD3, KLHL38,
DDX19A, NGLY1, LRIG2, TIFA, MED6, CRYZL2, RAB3GAP2, NEMP1, DTX2, PROX2, TTLL6, MAPK8, ZBTB39, DNPH1, PRTG, NPHP3, IL13, DMD, LIN28B, SOWAHA, DDX19B, CNOT6L, PSD3, FAM135A, ALOX12,
FRAS1, RGS6, DUSP22, GALE, PPP1R15B, KCTD21, GPATCH3, GNG5, LALBA, PRPF38B, RGS16, RUMY1, FNIP1, ZNF512B

Predicted targets, score 90 to 100 (32):
ACTA1, ARHGEF38, ARID3C, ATP8B4, C1H19orf47, CBX5, CLP1, COIL, DORIP1, ERCC6, FASLG, FBXL12, FNDC3A, FRMD4B, GATM, HIC2, IGF2BP3, LRIG3, MAP4K3, MAPK6, NAP1L1, NHLRC3, PBX3, PGRMC1, PXT1,
SLC4A9, SPRYD4, STARD13, TTLL4, XKR8, ZFYVE26, ZNF322

Transcript models since retired from RefSeq, score 80 or more (142):
- XM_005616568
- XM_005615250
- XM_014107415
- XM_005641038
- XM_005618389
- XM_005638522
- XM_005621282
- XM_005623609
- XM_005615252
- XM_005635321
- XM_014119517
- XM_005641032
- XM_014113989
- XM_005638142
- XM_005616569
- XM_014119519
- XM_005632268
- XM_005635472
- XM_014113509
- XM_005628959
- XM_014116031
- XM_005616566
- XM_005639968
- XM_003431985
- XM_005637483
- XM_005629164
- XM_005628957
- XM_014113209
- XM_014106692
- XM_014118125
- XM_005623489
- XM_014108288
- XM_014110452
- XM_005615249
- XM_014120003
- XM_005618387
- XM_005639970
- XM_014111346
- XM_005633239
- XM_005630374
- XM_005615254
- XM_014119515
- XM_005630373
- XM_540181
- XM_014122106
- XM_014118169
- XM_003431802
- XM_847139
- XM_005628956
- XM_014111342
- XM_005640664
- XM_014122479
- XM_005615256
- XM_014114179
- XM_014117881
- XM_005641029
- XM_861041
- XM_005630513
- XM_005630512
- XM_005638144
- XM_005630126
- XM_014108899
- XM_005638154
- XM_014109701
- XM_014120471
- XM_014120005
- XM_005628960
- XM_014119516
- XM_014117435
- XM_014111349
- XM_014116766
- XM_014122355
- XM_005641551
- XM_003433840
- XM_014114352
- XM_014116767
- XM_005641030
- XM_005639420
- XM_014109574
- XM_005637569
- XM_014119639
- XM_005638143
- XM_005630146
- XM_543942
- XM_005641552
- XM_014119210
- XM_005620988
- XM_005639911
- XM_547027
- XM_014107178
- XM_005615761
- XM_005616157
- XM_014113990
- XM_005635322
- XM_014118865
- XM_005639910
- XM_005632267
- XM_005625590
- XM_014121604
- XM_014111344
- XM_005640665
- XM_014114613
- XM_538813
- XM_014110449
- XM_014112872
- XM_005636618
- XM_850079
- XM_005620659
- XM_014112455
- XM_005625561
- XM_005620295
- XM_014120004
- XM_014107367
- XM_014109382
- XM_546814
- XM_005641037
- XM_014119183
- XM_005620658
- XM_844638
- XM_014118107
- XM_014116033
- XM_848143
- XM_014107177
- XM_014120470
- XM_014118106
- XM_005629564
- XM_014120692
- XM_014120006
- XM_849877
- XM_014117818
- XM_005630128
- XM_014111347
- XM_014112459
- XM_005640192
- XM_005629163
- XM_005640191
- XM_014111343
- XM_014108282
- XM_005615251
- XM_014120352
- XM_005630843
- XM_014106693

microRNA: cfa-let-7e
